TG(20:3n6/22:5(7Z,10Z,13Z,16Z,19Z)/22:5(7Z,10Z,13Z,16Z,19Z))
Homo sapiens, Harmonizome dataset HMDB Metabolites of Enzymes

Link: http://www.hmdb.ca/metabolites/HMDB53986
Set type: metabolite
Association: protein-metabolite associations by manual literature curation
Measurement: association by literature curation

Genes (34):
APOA1, APOA4, APOA5, APOB, APOC3, APOE, CD36, CEL, CES1, CETP, CPT1A, CPT1B, CPT2, DGAT1, DGAT2, LIPA, LIPC, LIPE, LIPF, LIPG, LPL, MGLL, MOGAT1, MOGAT2, MOGAT3,
MTTP, P4HB, PLB1, PNLIP, PNLIPRP1, PNLIPRP2, PNPLA3, PNPLA4, SLC27A1
